Paget disease of bone 7
Xenopus laevis, Alliance of Genome Resources disease annotations

A Paget disease of bone that is characterized by persistent and long-lasting active bone resorption, resulting in severe skeletal deformities and high levels of serum alkaline phosphatase and bone turnover markers and that has material basis in heterozygous mutation in the PFN1 gene on chromosome 17p13.

Identifier: DOID:0051099
Synonyms: Paget's disease of bone 7; PAGET DISEASE OF BONE 7, EARLY-ONSET
Parent terms: is a Paget disease of bone
Evidence codes: IEA electronic annotation

Associated genes (2):
- pfn1.L (profilin 1 L homeolog): implicated via orthology, IEA based on PFN1 (Hsa)
- pfn1.S (profilin 1 S homeolog): implicated via orthology, IEA based on PFN1 (Hsa)
